Organism: Homo sapiens
Source: Harmonizome dataset CellMarker Gene-Cell Type Associations
Set type: cell type
Association: gene-cell type associations by data aggregation
Measurement: association by data aggregation

Genes (10):
- IKZF2 (IKAROS family zinc finger 2)
- TNFRSF18 (TNF receptor superfamily member 18)
- CTLA4 (cytotoxic T-lymphocyte associated protein 4)
- CD4 (CD4 molecule)
- IKZF4 (IKAROS family zinc finger 4)
- LGMN (legumain)
- IL2RA (interleukin 2 receptor subunit alpha)
- LAG3 (lymphocyte activating 3)
- ICOS (inducible T cell costimulator)
- FOXP3 (forkhead box P3)

Gene list: Regulatory T(Treg) cell_Lymph node_Human
Regulatory T(Treg) cell cell from Lymph node tissue from Human (CL_0000815) (CellMarker)
